Organism: Homo sapiens
Source: miEAA, NPInter mature

microRNAs (1):
hsa-miR-488-3p

microRNA set: NONHSAG048893
